Organism: Homo sapiens
Source: miEAA, GO Annotations indirect mature

microRNAs (10):
- hsa-miR-2681-3p
- hsa-miR-27b-3p
- hsa-miR-3688-3p
- hsa-miR-4292
- hsa-miR-4308
- hsa-miR-490-5p
- hsa-miR-5093
- hsa-miR-605-5p
- hsa-miR-6791-5p
- hsa-miR-7152-3p

microRNA set: CXCR1 chemokine receptor binding (GO:0045237)
